Organism: Gallus gallus
Source: Gene Ontology annotations
Aspect: biological process
Evidence codes: IBA biological aspect of ancestor; IEA electronic annotation; ISS sequence or structural similarity

Genes annotated directly (5):
- PXN (paxillin): involved in, IBA
- LOXL2 (lysyl oxidase like 2): involved in, IEA; ISS
- S100F (S100 calcium binding protein F): involved in, IBA
- PTP4A3 (protein tyrosine phosphatase 4A3): involved in, IBA; IEA
- PLEKHG5 (pleckstrin homology and RhoGEF domain containing G5): involved in, IBA

Genes annotated directly: involved in, IEA (11):
- ABL1 (ABL proto-oncogene 1, non-receptor tyrosine kinase)
- ADGRA2 (adhesion G protein-coupled receptor A2)
- EDN2 (endothelin 2)
- FAP (fibroblast activation protein alpha)
- FN1 (fibronectin 1)
- FSTL1 (follistatin like 1)
- GREM1 (gremlin 1, DAN family BMP antagonist)
- NOS3 (nitric oxide synthase 3)
- PAXIP1 (PAX interacting protein 1)
- PLXND1 (plexin D1)
- PRKX (protein kinase cAMP-dependent catalytic subunit PRKX)

Further genes annotated to more specific terms (18):
GPLD1, SLIT2, EHD4, PACSIN2, MMRN2, EMP2, MYH9, CLEC14A, NR4A1, ROBO1, MICALL1, LGALS8, EGR3, CORO1B, NRP1, CCN3, SRF, CDH5

GO term: endothelial cell migration
The orderly movement of an endothelial cell into the extracellular matrix to form an endothelium.
Identifier: GO:0043542
Parent terms: is a cell migration
Child terms with annotated genes: endothelial cell chemotaxis (5); blood vessel endothelial cell migration (15); lymphatic endothelial cell migration (1)
